Disease: non-syndromic X-linked intellectual disability 41
Species: Rattus norvegicus
Database: Alliance of Genome Resources disease annotations
Description: A non-syndromic X-linked intellectual disability characterized by mild to moderate intellectual disability that has material basis in heterozygous mutation in the GDI1 gene on chromosome Xq28.
Identifier: DOID:0112058
Synonyms: INTELLECTUAL DISABILITY, X-LINKED 41; MRX41; MRX48; XLID41; X-linked intellectual developmental disorder 41; X-linked mental retardation 41
Parent terms: is a non-syndromic X-linked intellectual disability; is a X-linked dominant disease
Evidence codes: IEA electronic annotation

Associated genes (1):
- Gdi1 (GDP dissociation inhibitor 1): implicated via orthology, IEA based on GDI1 (Hsa)
